decreased circulating alkaline phosphatase level
Mus musculus (genes given as human orthologs), Harmonizome dataset MPO Gene-Phenotype Associations

reduced concentration in the blood of the enzyme which hydrolyzes orthophosphoric monoesters (Mammalian Phenotype Ontology, MP_0002966)

Link: http://www.informatics.jax.org/searches/Phat.cgi?id=MP:0002966
Set type: phenotype
Association: gene-phenotype associations from phenotyping studies of knockout mice
Measurement: association by various assays depending on phenotype

Genes (31):
- PHEX (phosphate regulating endopeptidase X-linked)
- RRM2B (ribonucleotide reductase regulatory TP53 inducible subunit M2B)
- OAT (ornithine aminotransferase)
- THRB (thyroid hormone receptor beta)
- XYLB (xylulokinase)
- DDX27 (DEAD-box helicase 27)
- CNMD (chondromodulin)
- ALPL (alkaline phosphatase, biomineralization associated)
- RBFOX3 (RNA binding fox-1 homolog 3)
- TBC1D10A (TBC1 domain family member 10A)
- LRIG1 (leucine rich repeats and immunoglobulin like domains 1)
- SEMA5B (semaphorin 5B)
- COL1A1 (collagen type I alpha 1 chain)
- EPB41L5 (erythrocyte membrane protein band 4.1 like 5)
- KCTD15 (potassium channel tetramerization domain containing 15)
- USP1 (ubiquitin specific peptidase 1)
- NDUFS3 (NADH:ubiquinone oxidoreductase core subunit S3)
- GALNT3 (polypeptide N-acetylgalactosaminyltransferase 3)
- SLC38A10 (solute carrier family 38 member 10)
- ABCC2 (ATP binding cassette subfamily C member 2)
- H6PD (hexose-6-phosphate dehydrogenase/glucose 1-dehydrogenase)
- WWOX (WW domain containing oxidoreductase)
- CHRNA9 (cholinergic receptor nicotinic alpha 9 subunit)
- PHF20 (PHD finger protein 20)
- LRRK1 (leucine rich repeat kinase 1)
- BTK (Bruton tyrosine kinase)
- CIAO2A (cytosolic iron-sulfur assembly component 2A)
- ATP5IF1 (ATP synthase inhibitory factor subunit 1)
- LYPD3 (LY6/PLAUR domain containing 3)
- ST18 (ST18 C2H2C-type zinc finger transcription factor)
- EYA4 (EYA transcriptional coactivator and phosphatase 4)
